# checkpoint clamp complex

Organism: Arabidopsis thaliana
Source: Gene Ontology annotations
Aspect: cellular component
Evidence codes: IBA biological aspect of ancestor; IEA electronic annotation

Conserved heterotrimeric complex of PCNA-like proteins that is loaded onto DNA at sites of DNA damage.

Genes annotated directly (2):
- AT1G52530 (Hus1-like protein): part of, IEA
- RAD9 (cell cycle checkpoint control protein family): part of, IEA; IBA

Identifier: GO:0030896
Synonyms: CCC; Rad9-Hus1-Rad1 (9-1-1) clamp complex
Parent terms: is a nuclear protein-containing complex; part of condensed nuclear chromosome
